# SREBF1 (sterol regulatory element binding transcription factor 1)

Organism: Homo sapiens
Source: DoRothEA
Confidence scale: A (highest, curated) to E (lowest, predicted from motifs or co-expression)

Confidence A, negative mode of regulation (2):
- IRS2 (insulin receptor substrate 2)
- LRP1 (LDL receptor related protein 1)

Confidence A, positive mode of regulation (21):
- PIK3R3 (phosphoinositide-3-kinase regulatory subunit 3)
- CETP (cholesteryl ester transfer protein)
- FASN (fatty acid synthase)
- LDLR (low density lipoprotein receptor)
- FDFT1 (farnesyl-diphosphate farnesyltransferase 1)
- FDPS (farnesyl diphosphate synthase)
- SCD5 (stearoyl-CoA desaturase 5)
- HMOX1 (heme oxygenase 1)
- INSIG1 (insulin induced gene 1)
- NR0B2 (nuclear receptor subfamily 0 group B member 2)
- ACACB (acetyl-CoA carboxylase beta)
- ACACA (acetyl-CoA carboxylase alpha)
- HMGCR (3-hydroxy-3-methylglutaryl-CoA reductase)
- HMGCS1 (3-hydroxy-3-methylglutaryl-CoA synthase 1)
- SLC2A4 (solute carrier family 2 member 4)
- SCD (stearoyl-CoA desaturase)
- SQLE (squalene epoxidase)
- NPC1 (NPC intracellular cholesterol transporter 1)
- HK2 (hexokinase 2)
- ACLY (ATP citrate lyase)
- PCYT2 (phosphate cytidylyltransferase 2, ethanolamine)
